Relations of Homo sapiens AMPD3 in MSigDB transcription factor motif sets, through Pathway Commons

AMPD3 has its expression controlled by ESRRA; HNF1A; LEF1; SF1.